Organism: Homo sapiens
Source: MSigDB 2026.2.Hs, Human Phenotype Ontology

Members (15):
- ANAPC7 (anaphase promoting complex subunit 7)
- HOXB1 (homeobox B1)
- PUF60 (poly(U) binding splicing factor 60)
- WDR35 (WD repeat domain 35)
- MED12L (mediator complex subunit 12L)
- NOTCH3 (notch receptor 3)
- MID2 (midline 2)
- SMS (spermine synthase)
- DDX59 (DEAD-box helicase 59)
- HEATR3 (HEAT repeat containing 3)
- CAPN15 (calpain 15)
- DOT1L (DOT1 like histone lysine methyltransferase)
- GPC4 (glypican 4)
- SMC1A (structural maintenance of chromosomes 1A)
- PTBP1 (polypyrimidine tract binding protein 1)

Set: HP_UNILATERAL_PTOSIS
Unilateral ptosis. A unilateral form of ptosis. [https://orcid.org/0000-0002-0736-9199]
Exact source: HP:0007687
